Transcription factor: BATF (basic leucine zipper ATF-like transcription factor)
Organism: Homo sapiens
Source: TFLink, small- and large-scale evidence (part 1 of 3)

Targets (8257):
A2M, A2ML1, AAAS, AAGAB, AAK1, AAMDC, AANAT, AAR2, AARS1, AARS2, AARSD1, AASDH, ABCA2, ABCA3, ABCA4, ABCA5, ABCA6, ABCA7, ABCA9, ABCB10, ABCB11, ABCB4, ABCB8, ABCB9, ABCC1,
ABCC12, ABCD2, ABCD3, ABCD4, ABCE1, ABCF1, ABCG1, ABHD12, ABHD13, ABHD14A, ABHD14A-ACY1, ABHD14B, ABHD16A, ABHD17B, ABHD18, ABHD3, ABHD5, ABHD6, ABI1, ABI2, ABI3, ABI3BP, ABITRAM, ABL1, ABR,
ABRAXAS2, ABT1, ABTB1, ABTB2, ACACA, ACAD11, ACAD9, ACADM, ACADSB, ACADVL, ACAP3, ACBD3, ACBD4, ACBD5, ACBD6, ACCS, ACD, ACHE, ACKR3, ACLY, ACOT13, ACOT2, ACOT8, ACOX3, ACOXL,
ACP2, ACP3, ACP5, ACP6, ACRBP, ACSF3, ACSL4, ACSM3, ACSS2, ACTA2, ACTB, ACTG1, ACTL6A, ACTN1, ACTN4, ACTR10, ACTR1B, ACTR2, ACTR3, ACTR3B, ACTR3C, ACTR6, ACTRT3, ACYP2, ADA,
ADA2, ADAM10, ADAM11, ADAM15, ADAM18, ADAM22, ADAM28, ADAM8, ADAM9, ADAMDEC1, ADAMTS13, ADAMTS17, ADAMTS6, ADAMTSL5, ADAP1, ADAP2, ADAR, ADARB2, ADAT1, ADAT2, ADAT3, ADCK1, ADCK5, ADCY7, ADD2,
ADD3, ADGRB1, ADGRB2, ADGRB3, ADGRD1, ADGRF4, ADGRG1, ADGRG5, ADGRL1, ADHFE1, ADIRF, ADISSP, ADK, ADNP, ADNP2, ADO, ADORA2A, ADPGK, ADPRH, ADPRHL1, ADPRM, ADPRS, ADRA1B, ADRA2A, ADRB1,
ADRM1, ADSL, ADSS1, AEN, AFAP1, AFF1, AFF3, AFF4, AFG1L, AFG2A, AFG3L2, AFMID, AFTPH, AGAP3, AGBL2, AGBL3, AGBL5, AGFG1, AGFG2, AGL, AGO1, AGO2, AGPAT2, AGPAT3, AGPAT4,
AGPAT5, AGRN, AGTPBP1, AHCTF1, AHCYL1, AHCYL2, AHI1, AHNAK, AHRR, AHSA1, AICDA, AIFM1, AIG1, AIM2, AIMP1, AIMP2, AIP, AIPL1, AIRIM, AK4, AK6, AKAP1, AKAP10, AKAP13, AKAP17A,
AKAP19, AKAP3, AKAP5, AKAP6, AKAP7, AKAP8, AKAP8L, AKIRIN1, AKIRIN2, AKNA, AKR1B1, AKR1B15, AKR1D1, AKT1S1, AKT2, ALAD, ALAS1, ALCAM, ALDH1A2, ALDH1L1, ALDH3A1, ALDH4A1, ALDH5A1, ALDH6A1, ALDH7A1,
ALDOA, ALDOC, ALG1, ALG10, ALG10B, ALG12, ALG13, ALG14, ALG1L2, ALG2, ALG3, ALG5, ALG6, ALG8, ALG9, ALKBH2, ALKBH3, ALKBH4, ALKBH5, ALLC, ALMS1, ALOX12B, ALOX5AP, ALOXE3, ALPK1,
ALPK2, ALPL, ALS2, AMBRA1, AMD1, AMDHD2, AMFR, AMN1, AMOTL1, AMPD3, AMPH, AMZ2, ANAPC10, ANAPC13, ANAPC2, ANAPC5, ANAPC7, ANG, ANGEL2, ANGPT1, ANGPTL2, ANGPTL6, ANK2, ANKAR, ANKHD1,
ANKHD1-EIF4EBP3, ANKK1, ANKLE2, ANKMY1, ANKMY2, ANKRD10, ANKRD11, ANKRD12, ANKRD13A, ANKRD13B, ANKRD13C, ANKRD13C-DT, ANKRD13D, ANKRD17, ANKRD20A3P, ANKRD20A4P, ANKRD22, ANKRD23, ANKRD24, ANKRD26, ANKRD28, ANKRD31, ANKRD33B, ANKRD34C, ANKRD36,
ANKRD36B, ANKRD37, ANKRD39, ANKRD40, ANKRD42, ANKRD44, ANKRD46, ANKRD49, ANKRD52, ANKRD53, ANKRD54, ANKRD6, ANKS1A, ANKS1B, ANKS6, ANKUB1, ANO10, ANO3, ANO6, ANO8, ANO9, ANP32A, ANP32B, ANP32E, ANTKMT,
ANTXR1, ANTXR2, ANTXRL, ANXA1, ANXA11, ANXA2, ANXA2R, ANXA3, ANXA4, ANXA6, AOPEP, AP1AR, AP1B1, AP1G2, AP1M1, AP1S1, AP1S2, AP1S3, AP2A1, AP2A2, AP2B1, AP2M1, AP2S1, AP3B1, AP3D1,
AP3M2, AP3S2, AP4B1, AP4E1, AP4M1, AP4S1, AP5M1, AP5S1, AP5Z1, APAF1, APBA1, APBA3, APBB1, APBB1IP, APBB3, APC2, APELA, APEX1, APH1A, API5, APIP, APLF, APMAP, APOBEC3B, APOBEC3C,
APOBEC3D, APOBEC3H, APOBR, APOC2, APOL1, APOL2, APOL6, APOLD1, APOM, APOO, APP, APPBP2, APPL1, APRT, APTX, AQP3, AQP6, AQP7, AQR, ARAP1, ARAP2, ARB2A, ARC, AREL1, ARF1,
ARF4, ARF6, ARFGAP2, ARFIP1, ARFRP1, ARG2, ARGLU1, ARHGAP1, ARHGAP15, ARHGAP18, ARHGAP22, ARHGAP24, ARHGAP25, ARHGAP26, ARHGAP30, ARHGAP31, ARHGAP40, ARHGAP42, ARHGAP45, ARHGDIA, ARHGDIB, ARHGEF12, ARHGEF17, ARHGEF2, ARHGEF25,
ARHGEF28, ARHGEF37, ARHGEF39, ARHGEF7, ARHGEF9, ARID1A, ARID1B, ARID2, ARID3A, ARID3B, ARID4A, ARID4B, ARID5A, ARID5B, ARIH1, ARIH2, ARK2N, ARL1, ARL13B, ARL14, ARL14EP, ARL14EPL, ARL15, ARL16, ARL2BP,
ARL4A, ARL5A, ARL5B, ARL6IP1, ARL6IP4, ARL6IP5, ARL6IP6, ARL8A, ARL8B, ARMC1, ARMC10, ARMC12, ARMC5, ARMC6, ARMC7, ARMC9, ARMCX6, ARMH1, ARMH3, ARMH4, ARNT, ARNT2, ARPC1A, ARPC1B, ARPC3,
ARPC4, ARPC4-TTLL3, ARPC5, ARPC5L, ARPP19, ARRB2, ARRDC2, ARRDC3, ARSB, ARSG, ARSK, ARTN, ARVCF, ASAH1, ASAP1, ASAP2, ASB10, ASB2, ASB4, ASB6, ASB8, ASCC1, ASCC3, ASDURF, ASF1A,
ASGR1, ASH1L, ASH2L, ASIC1, ASMTL, ASNS, ASNSD1, ASPH, ASPHD2, ASPSCR1, ASTE1, ASXL1, ASXL2, ATAD1, ATAD2, ATAD2B, ATAD3A, ATAT1, ATF1, ATF2, ATF3, ATF4, ATF5, ATF6, ATF7,
ATF7-NPFF, ATF7IP, ATG10, ATG101, ATG12, ATG14, ATG16L1, ATG16L2, ATG3, ATG4C, ATG5, ATG7, ATIC, ATL1, ATL2, ATL3, ATM, ATMIN, ATN1, ATOSA, ATOSB, ATP10D, ATP13A4, ATP1A1, ATP1A4,
ATP1B2, ATP1B3, ATP2A1, ATP2B1, ATP2B4, ATP2C1, ATP5F1D, ATP5F1E, ATP5MC1, ATP5MC2, ATP5MC3, ATP5ME, ATP5MF, ATP5MF-PTCD1, ATP5MJ, ATP5MK, ATP5PD, ATP5PF, ATP5PO, ATP6AP1, ATP6AP1L, ATP6V0A1, ATP6V0A2, ATP6V0C, ATP6V0D1,
ATP6V0E2, ATP6V1A, ATP6V1E1, ATP6V1E2, ATP6V1G2, ATP6V1G2-DDX39B, ATP6V1H, ATP7A, ATP7B, ATP8A1, ATP8B2, ATP8B3, ATP8B4, ATP9B, ATPAF1, ATPAF2, ATPSCKMT, ATR, ATRNL1, ATXN1, ATXN1L, ATXN2, ATXN2L, ATXN3, ATXN7,
ATXN7L1, ATXN7L2, ATXN7L3B, AUNIP, AUP1, AURKA, AURKAIP1, AUTS2, AVEN, AVL9, AVPR2, AXDND1, AZIN1, B2M, B3GALNT2, B3GALT2, B3GALT4, B3GAT3, B3GLCT, B3GNT7, B4GALNT1, B4GALT4, B4GALT5, B4GALT6, B4GALT7,
B4GAT1, B9D1, BACE1, BACH1, BACH2, BAG1, BAG3, BAG6, BAHCC1, BAIAP2, BAIAP2L1, BAK1, BANF1, BANK1, BANP, BAP18, BATF, BAX, BAZ1B, BAZ2A, BBC3, BBIP1, BBOF1, BBS1, BBS4,
BBS9, BBX, BCAR1, BCAR3, BCAS2, BCAS3, BCAS4, BCAT1, BCAT2, BCCIP, BCKDHA, BCKDK, BCL10, BCL11A, BCL2, BCL2A1, BCL2L1, BCL2L13, BCL6, BCL6B, BCL7C, BCL9, BCL9L, BCS1L, BDH2,
BDKRB2, BDP1, BECN1, BEND3, BEND6, BEST2, BEST3, BET1, BFAR, BFSP2, BHLHE22, BHLHE40, BICD1, BICD2, BICDL2, BICRA, BICRAL, BIN1, BIN3, BIRC2, BIRC3, BIRC6, BIRC7, BIVM, BLCAP,
BLK, BLM, BLMH, BLNK, BLOC1S3, BLOC1S5, BLOC1S5-TXNDC5, BLOC1S6, BLTP2, BLVRA, BLVRB, BLZF1, BMAL1, BMAL2, BMF, BMP1, BMP2K, BMPR2, BMS1, BNIP1, BNIP3, BNIP3L, BOD1, BOD1L1, BOLA1,
BOLA3, BORA, BORCS5, BORCS7, BORCS7-ASMT, BORCS8, BPGM, BPHL, BPNT1, BPNT2, BPTF, BRAF, BRAT1, BRCA1, BRCA2, BRD10, BRD2, BRD3, BRD3OS, BRD4, BRD7, BRD9, BRDT, BRF2, BRI3BP,
BRIX1, BRK1, BRME1, BRMS1, BROX, BRPF1, BRPF3, BRSK1, BRSK2, BRWD1, BRWD3, BSCL2, BSDC1, BSG, BTAF1, BTBD1, BTBD19, BTF3L4, BTG1, BTG2, BTNL8, BTRC, BUB1, BUB1B, BUD13,
BUD23, BUD31, BYSL, BZW1, BZW2, C10orf143, C10orf55, C11orf24, C11orf65, C11orf68, C11orf71, C11orf98, C12orf42, C12orf43, C12orf57, C12orf60, C12orf76, C14orf93, C15orf40, C15orf61, C15orf62, C16orf46, C16orf54, C17orf107, C17orf113,
C17orf58, C17orf75, C18orf21, C18orf32, C19orf12, C19orf38, C19orf47, C19orf48P, C19orf53, C19orf73, C1D, C1GALT1C1, C1orf105, C1orf185, C1orf216, C1orf232, C1orf35, C1orf52, C1orf74, C1QBP, C1QL1, C1QL4, C1QTNF1, C1QTNF6, C1RL,
C20orf203, C20orf204, C21orf91, C22orf31, C22orf39, C22orf46P, C2CD2, C2CD2L, C2CD5, C2orf42, C2orf92, C3, C3AR1, C3orf86P, C4orf33, C4orf36, C4orf46, C4orf54, C5, C5AR1, C5orf15, C5orf22, C5orf47, C5orf52, C6orf120,
C6orf47, C6orf52, C6orf62, C6orf89, C8orf33, C8orf44, C8orf76, C9orf72, C9orf85, CA11, CA13, CA2, CA3, CA5B, CAAP1, CAB39, CABIN1, CABP1, CABYR, CACNA1A, CACNA1C, CACNA1D, CACNA1E, CACNA1F, CACNA2D3,
CACNA2D4, CACNB2, CACNB3, CACNB4, CACTIN, CACUL1, CACYBP, CADM1, CALB2, CALCB, CALCOCO1, CALCOCO2, CALCRL, CALD1, CALHM6, CALM1, CALM2, CALM3, CAMK1D, CAMK1G, CAMK2B, CAMK2D, CAMK4, CAMKMT, CAMLG,
CAMSAP1, CAMTA1, CAMTA2, CAND1, CANX, CAP1, CAPN1, CAPN10, CAPN12, CAPN14, CAPN15, CAPN7, CAPN8, CAPNS1, CAPRIN1, CAPRIN2, CAPS2, CARD16, CARD19, CARD8, CARF, CARHSP1, CARINH, CARM1, CARMIL1,
CARMIL2, CARS1, CARS2, CASKIN2, CASP1, CASP10, CASP3, CASP4, CASP6, CASP7, CASP8, CASP9, CAST, CASTOR1, CASTOR3P, CAT, CATSPER1, CATSPERD, CATSPERG, CATSPERZ, CAV1, CAV2, CAVIN3, CAVIN4, CBFA2T2,
CBFA2T3, CBFB, CBL, CBLB, CBLL1, CBLN2, CBLN3, CBX3, CBX4, CBX5, CBX6, CBX8, CBY1, CBY2, CC2D1A, CCAR1, CCAR2, CCBE1, CCDC102A, CCDC102B, CCDC107, CCDC110, CCDC117, CCDC121, CCDC122,
CCDC124, CCDC125, CCDC126, CCDC127, CCDC13, CCDC136, CCDC138, CCDC14, CCDC141, CCDC142, CCDC15, CCDC152, CCDC157, CCDC159, CCDC163, CCDC167, CCDC171, CCDC174, CCDC175, CCDC177, CCDC18, CCDC180, CCDC181, CCDC184, CCDC186,
CCDC191, CCDC192, CCDC197, CCDC22, CCDC25, CCDC3, CCDC34, CCDC40, CCDC42, CCDC50, CCDC57, CCDC59, CCDC6, CCDC66, CCDC69, CCDC7, CCDC73, CCDC77, CCDC80, CCDC83, CCDC85A, CCDC85C, CCDC86, CCDC88A, CCDC88B,
CCDC88C, CCDC9, CCDC90B, CCDC97, CCDC9B, CCHCR1, CCL15, CCL15-CCL14, CCL17, CCL20, CCL22, CCL25, CCL27, CCL3, CCL3L1, CCL4, CCL5, CCM2, CCNB1IP1, CCNB3, CCNC, CCND1, CCND2, CCND3, CCNE1,
CCNE2, CCNG1, CCNG2, CCNI, CCNJL, CCNL1, CCNT1, CCNT2, CCNYL1, CCR1, CCR4, CCR5, CCR6, CCR7, CCR8, CCR9, CCRL2, CCSER2, CCT2, CCT3, CCT4, CCT5, CCT6A, CCT6B, CCT8,
CCZ1B, CD101, CD109, CD160, CD163L1, CD164, CD1C, CD2, CD200, CD22, CD226, CD24, CD244, CD248, CD27, CD274, CD28, CD2AP, CD300A, CD300LB, CD300LG, CD36, CD37, CD38, CD44,
CD48, CD53, CD55, CD58, CD59, CD68, CD69, CD72, CD74, CD79A, CD82, CD84, CD86, CD8A, CD9, CD93, CD96, CDADC1, CDAN1, CDC123, CDC14B, CDC16, CDC25A, CDC25C, CDC26,
CDC27, CDC34, CDC37, CDC42BPB, CDC42BPG, CDC42EP3, CDC42SE1, CDC42SE2, CDC45, CDC50A, CDC5L, CDC6, CDC73, CDCA2, CDCA5, CDCA7, CDCA7L, CDCA8, CDH17, CDH24, CDHR3, CDIP1, CDIPT, CDK1, CDK11A,
CDK11B, CDK12, CDK13, CDK14, CDK16, CDK17, CDK18, CDK19, CDK2AP1, CDK3, CDK4, CDK5RAP1, CDK5RAP3, CDK6, CDK7, CDK9, CDKAL1, CDKL1, CDKL3, CDKL5, CDKN1B, CDKN2AIP, CDKN2C, CDKN2D, CDON,
CDS2, CDT1, CDV3, CEACAM1, CEACAM19, CEACAM21, CEACAM7, CEBPA, CEBPB, CEBPE, CEBPG, CEBPZ, CEBPZOS, CELA2A, CELF1, CELF5, CELF6, CELSR3, CEMIP2, CEMP1, CENATAC, CENPB, CENPBD1P, CENPE, CENPH,
CENPI, CENPK, CENPM, CENPN, CENPO, CENPP, CENPQ, CENPS, CENPS-CORT, CENPT, CENPU, CENPW, CEP104, CEP112, CEP120, CEP128, CEP135, CEP170, CEP192, CEP250, CEP290, CEP295, CEP350, CEP44, CEP55,
CEP57, CEP63, CEP70, CEP76, CEP85L, CEP95, CEP97, CEPT1, CERCAM, CERK, CERT1, CES1, CES2, CES3, CES5A, CETN3, CFAP126, CFAP20, CFAP20DC, CFAP221, CFAP251, CFAP276, CFAP298, CFAP298-TCP10L, CFAP410,
CFAP418, CFAP53, CFAP54, CFAP57, CFAP58, CFAP65, CFAP68, CFAP69, CFAP77, CFAP96, CFAP97, CFAP97D1, CFB, CFDP1, CFHR3, CFHR4, CFL1, CFL2, CFLAR, CFP, CGAS, CGGBP1, CGN, CHAC1, CHAC2,
CHAF1A, CHAF1B, CHAMP1, CHCHD1, CHCHD10, CHCHD2, CHCHD4, CHCHD6, CHCHD7, CHCT1, CHD1, CHD1L, CHD2, CHD8, CHD9, CHDH, CHEK2, CHERP, CHFR, CHI3L2, CHIC2, CHIT1, CHLSN, CHMP1B, CHMP2A,
CHMP3, CHMP4A, CHMP4C, CHMP7, CHORDC1, CHP1, CHPF, CHPF2, CHRAC1, CHRM1, CHRNA1, CHRNA6, CHST11, CHST12, CHST7, CHSY1, CHTOP, CHUK, CIAO2A, CIAO2B, CIAO3, CIAPIN1, CIB1, CIB2, CIC,
CIDEB, CIDEC, CIITA, CILK1, CILP, CIMIP5, CINP, CIP2A, CIPC, CIRBP, CIROZ, CISD2, CISD3, CISH, CITED2, CIZ1, CKAP2, CKB, CKLF, CKS1B, CKS2, CLASP1, CLASP2, CLBA1, CLCC1,
CLCN1, CLCN2, CLCN3, CLCN6, CLDN1, CLDN14, CLDN16, CLDN5, CLDND1, CLEC16A, CLEC17A, CLEC2A, CLEC2B, CLEC2D, CLEC7A, CLECL1, CLGN, CLHC1, CLIC1, CLIC2, CLIC4, CLIC5, CLINT1, CLIP1, CLIP2,
CLIP4, CLK1, CLK3, CLMN, CLMP, CLN3, CLN5, CLN8, CLNS1A, CLPB, CLPP, CLPSL1, CLPTM1, CLPTM1L, CLSPN, CLSTN1, CLSTN3, CLTA, CLTB, CLTC, CLTCL1, CLU, CLUH, CMA1, CMAS,
CMC1, CMC2, CMSS1, CMTM3, CMTM7, CMTR1, CMTR2, CNBD2, CNDP2, CNEP1R1, CNGA1, CNGB3, CNIH1, CNIH3, CNIH4, CNN2, CNNM2, CNOT10, CNOT11, CNOT12, CNOT2, CNOT4, CNOT6, CNOT7, CNOT9,
CNPPD1, CNPY2, CNPY3, CNPY4, CNR1, CNST, CNTN1, CNTN2, CNTN3, CNTN4, CNTNAP1, CNTNAP2, CNTRL, CNTROB, COA1, COA5, COA6, COASY, COCH, COG1, COG2, COG3, COG4, COG5, COG7,
COG8, COIL, COL13A1, COL16A1, COL19A1, COL1A1, COL27A1, COL4A1, COL4A4, COL9A2, COLGALT1, COLGALT2, COMMD1, COMMD10, COMMD2, COMMD3, COMMD3-BMI1, COMMD5, COMMD6, COMMD8, COMMD9, COMTD1, COP1, COPA, COPB1,
COPB2, COPE, COPG1, COPS2, COPS3, COPS4, COPS5, COPS7B, COPS8, COPS9, COPZ2, COQ10B, COQ2, COQ3, COQ4, COQ5, COQ6, COQ7, COQ9, CORIN, CORO1A, CORO1B, CORO1C, CORO6, CORO7,
CORO7-PAM16, COTL1, COX10, COX11, COX15, COX16, COX17, COX18, COX19, COX20, COX5A, COX6A1, COX8A, COXFA4, COXFA4L3, CP, CPAMD8, CPAP, CPEB2, CPEB3, CPEB4, CPED1, CPLANE2, CPLX1, CPNE1,
CPNE2, CPNE3, CPNE5, CPNE7, CPNE8, CPO, CPPED1, CPSF1, CPSF2, CPSF3, CPSF4, CPSF6, CPT1C, CPVL, CPXM1, CRABP2, CRACD, CRACDL, CRACR2A, CRACR2B, CRADD, CRAT, CRBN, CRCP, CREB1,
CREB3, CREB3L1, CREB3L2, CREB3L4, CREB5, CREBRF, CREG1, CRELD1, CRELD2, CREM, CRHR1, CRIP3, CRK, CRKL, CRLF1, CRLF2, CRLS1, CROT, CRTAP, CRTC1, CRTC3, CRX, CRY2, CRYGS, CRYL1,
CRYZ, CSDE1, CSF2RB, CSF3, CSF3R, CSH2, CSHL1, CSK, CSKMT, CSMD1, CSMD3, CSNK1A1, CSNK1D, CSNK1G2, CSNK2A1, CSNK2B, CSPP1, CSRNP2, CSRP1, CST8, CST9, CSTA, CSTB, CSTF1, CSTF2,
CSTF2T, CSTF3, CSTPP1, CT62, CTC1, CTDNEP1, CTDSP1, CTDSP2, CTLA4, CTNNA1, CTNNB1, CTNNBIP1, CTNS, CTPS1, CTR9, CTRB1, CTSA, CTSC, CTSH, CTSS, CTSZ, CTTN, CTTNBP2, CTTNBP2NL, CTU1,
CTU2, CTXN2, CTXN3, CUEDC1, CUEDC2, CUL1, CUL2, CUL3, CUL4A, CUL4B, CUL7, CUL9, CUTA, CUX1, CUZD1, CWC15, CWC22, CWC25, CWC27, CWF19L1, CXCL10, CXCL11, CXCL12, CXCR3, CXCR4,
CXCR6, CXorf58, CXXC1, CXXC4, CXXC5, CYB561D2, CYB5D2, CYB5R4, CYB5R5, CYBA, CYC1, CYCS, CYLD, CYP19A1, CYP1B1, CYP20A1, CYP26A1, CYP27A1, CYP2E1, CYP2R1, CYP2S1, CYP4V2, CYP51A1, CYREN, CYRIA,
CYRIB, CYS1, CYSRT1, CYTH1, CYTH2, CYTIP, DAB1, DAB2IP, DAGLA, DAGLB, DALRD3, DAND5, DAP3, DAPK1, DAPP1, DARS1, DARS2, DAXX, DBF4, DBF4B, DBNDD1, DBNDD2, DBP, DBT, DCAF1,
DCAF16, DCAF17, DCAF5, DCAF6, DCAF7, DCAF8, DCAKD, DCANP1, DCC, DCD, DCDC2, DCLRE1A, DCLRE1B, DCLRE1C, DCP1A, DCP1B, DCPS, DCSTAMP, DCT, DCTD, DCTN1, DCTN4, DCTN5, DCTN6, DCTPP1,
DCUN1D3, DCUN1D4, DCUN1D5, DCXR, DDA1, DDAH2, DDB2, DDHD1, DDI2, DDIAS, DDIT3, DDIT4, DDN, DDR1, DDR2, DDX1, DDX10, DDX18, DDX19A, DDX19B, DDX21, DDX24, DDX39B, DDX3X, DDX41,
DDX46, DDX47, DDX49, DDX5, DDX50, DDX51, DDX54, DDX55, DDX59, DDX6, DDX60, DDX60L, DEDD, DEDD2, DEF6, DEF8, DEFB124, DEGS1, DEK, DELE1, DENND10, DENND1B, DENND2B, DENND4A, DENND4B,
DENND6B, DENR, DEPDC1B, DEPDC4, DEPDC5, DERA, DERL1, DERL3, DESI1, DET1, DEXI, DFFB, DGAT1, DGAT2, DGAT2L6, DGCR6L, DGKA, DGKG, DGKH, DGKI, DGKQ, DGKZ, DGLUCY, DGUOK, DHDDS,
DHFR, DHFR2, DHODH, DHPS, DHRS1, DHRS13, DHRS4L2, DHRS7B, DHTKD1, DHX29, DHX30, DHX33, DHX34, DHX35, DHX36, DHX40, DHX57, DHX8, DIAPH1, DICER1, DIDO1, DIO1, DIP2A, DIP2B, DIP2C,
DIPK1A, DIPK2A, DIS3, DIS3L, DIS3L2, DISC1, DISP3, DIXDC1, DKC1, DLAT, DLEC1, DLG3, DLG4, DLGAP5, DLL1, DLL3, DLL4, DLST, DMAC1, DMAC2L, DMAP1, DMGDH, DMKN, DMPK, DMTF1,
DMWD, DMXL2, DNA2, DNAAF1, DNAAF10, DNAAF3, DNAAF5, DNAAF9, DNAH1, DNAH10OS, DNAH14, DNAH17, DNAH7, DNAH8, DNAI3, DNAI4, DNAI7, DNAJA2, DNAJA3, DNAJB1, DNAJB12, DNAJB13, DNAJB14, DNAJB2, DNAJB4,
DNAJB5, DNAJB6, DNAJC10, DNAJC11, DNAJC13, DNAJC14, DNAJC16, DNAJC18, DNAJC2, DNAJC24, DNAJC25, DNAJC25-GNG10, DNAJC27, DNAJC28, DNAJC3, DNAJC30, DNAJC8, DNAL4, DNASE1, DNASE1L3, DNASE2, DNHD1, DNLZ, DNM1, DNM2,
DNMBP, DNMT1, DNMT3A, DNPEP, DNPH1, DNTTIP1, DNTTIP2, DOC2A, DOC2B, DOCK10, DOCK11, DOCK2, DOCK6, DOCK7, DOCK8, DOHH, DOK1, DOK2, DOLK, DOLPP1, DOP1A, DOT1L, DPCD, DPEP1, DPF1,
DPF3, DPH1, DPH2, DPH3, DPH6, DPH7, DPM1, DPP6, DPP8, DPP9, DPY19L3, DPY19L4, DPY30, DPYS, DPYSL3, DQX1, DR1, DRAM1, DRAM2, DRAP1, DRC11L, DRC2, DRC4, DRC8, DRG1,
DRG2, DSCAML1, DSN1, DST, DSTYK, DTD1, DTD2, DTL, DTNB, DTNBP1, DTWD1, DTWD2, DTX1, DTX4, DUS1L, DUS2, DUS4L, DUSP1, DUSP10, DUSP11, DUSP12, DUSP13B, DUSP14, DUSP16, DUSP2,
DUSP22, DUSP23, DUSP28, DUSP4, DUSP5, DUSP8, DUT, DVL1, DVL2, DXO, DYNC1I2, DYNC1LI2, DYNC2H1, DYNC2I1, DYNC2LI1, DYNLL1, DYNLRB2, DYNLT2, DYNLT4, DYRK4, DYTN, DZANK1, DZIP1L, DZIP3, E2F1,
E2F4, E2F5, E2F6, E2F7, E2F8, EAF1, EAF2, EAPP, EARS2, EBF1, EBI3, EBLN2, EBNA1BP2, ECD, ECE1, ECE2, ECHDC2, ECI1, ECPAS, ECT2, EDA2R, EDC3, EDC4, EDDM3B, EDEM1,
EDN1, EDN2, EEA1, EED, EEF1A1, EEF1AKMT2, EEF1AKMT3, EEF1AKMT4, EEF1AKMT4-ECE2, EEF1B2, EEF1D, EEF1E1, EEF1E1-BLOC1S5, EEF2, EEF2K, EEFSEC, EEIG2, EEPD1, EFCAB11, EFCAB13, EFCAB14, EFCAB5, EFCAB6, EFCAB7, EFHB,
EFHD1, EFL1, EFNA3, EFNA4, EFNA5, EFNB1, EFNB2, EGLN2, EGLN3, EGR2, EGR4, EHBP1L1, EHD1, EHD2, EHD4, EHF, EHHADH, EHMT1, EI24, EID1, EID2B, EIF1, EIF1AD, EIF1B, EIF2A,
EIF2AK1, EIF2AK3, EIF2AK4, EIF2B1, EIF2B2, EIF2B3, EIF2B4, EIF2B5, EIF2D, EIF2S1, EIF2S2, EIF2S3, EIF3A, EIF3B, EIF3F, EIF3G, EIF3H, EIF3I, EIF3J, EIF3K, EIF3L, EIF3M, EIF4A1, EIF4A2, EIF4E3,
EIF4ENIF1, EIF4G1, EIF4G2, EIF4G3, EIF4H, EIF5, EIF5A, EIF5B, EIPR1, ELAC2, ELAPOR1, ELAPOR2, ELAVL1, ELAVL3, ELF1, ELF2, ELF3, ELK3, ELK4, ELL, ELL2, ELL3, ELMO1, ELMO2, ELMOD2,
ELN, ELOC, ELOF1, ELOVL2, ELOVL5, ELOVL6, ELOVL7, ELP1, ELP2, ELP3, ELP5, ELP6, EMC1, EMC10, EMC3, EMC4, EMC8, EMCN, EME1, EME2, EMG1, EMID1, EML2, EML3, EML4,
EML6, EMP1, EMX2, ENC1, ENDOG, ENDOU, ENHO, ENKD1, ENKUR, ENO2, ENO3, ENO4, ENOPH1, ENOSF1, ENPP2, ENPP3, ENSA, ENTPD4, ENTPD5, ENTPD6, ENTR1, ENY2, EOGT, EOLA1, EOLA2,
EP300, EP400, EP400P1, EPB41, EPB41L2, EPB41L3, EPB41L4B, EPB41L5, EPC1, EPC2, EPDR1, EPG5, EPHA6, EPHB1, EPHB3, EPM2A, EPM2AIP1, EPN1, EPOP, EPRS1, EPS15, EPSTI1, ERAL1, ERAP2, ERBIN,
ERC2, ERCC1, ERCC4, ERCC5, ERCC6L2, EREG, ERF, ERH, ERI1, ERI2, ERICH3, ERICH5, ERLEC1, ERLIN2, ERMAP, ERMARD, ERMN, ERMP1, ERN1, ERO1A, ERO1B, ERP29, ERP44, ERV3-1, ERVK3-1,
ESCO1, ESF1, ESPL1, ESPNL, ESR2, ESS2, ESYT1, ESYT2, ETF1, ETFA, ETFB, ETFBKMT, ETFDH, ETFRF1, ETNK1, ETS1, ETS2, ETV1, ETV2, ETV3, ETV5, ETV6, EVI2A, EVI2B, EVI5,
EVL, EWSR1, EXD1, EXD2, EXD3, EXO1, EXO5, EXOC2, EXOC3, EXOC3L1, EXOC4, EXOC6, EXOC7, EXOG, EXOSC10, EXOSC3, EXOSC5, EXOSC6, EXOSC8, EXOSC9, EXPH5, EXT1, EXT2, EXTL3, EYA3,
EZR, F11R, F12, F13A1, F2RL3, F3, F5, FAABTP, FAAH2, FAAP20, FAAP24, FABP5, FABP6, FABP9, FADS1, FADS2, FAF1, FAH, FAHD1, FAHD2A, FAM107B, FAM110A, FAM111A, FAM111B, FAM114A2,
FAM117A, FAM117B, FAM124A, FAM131A, FAM133B, FAM13A, FAM149B1, FAM156A, FAM161A, FAM161B, FAM162A, FAM167A, FAM168B, FAM171A2, FAM174A, FAM174B, FAM174C, FAM177A1, FAM185A, FAM193A, FAM199X, FAM20B, FAM216A, FAM220A, FAM222A,
FAM227A, FAM227B, FAM228B, FAM229B, FAM234A, FAM3C, FAM43A, FAM47E, FAM50B, FAM53C, FAM76A, FAM81A, FAM8A1, FAM9B, FAN1, FANCA, FANCC, FANCD2, FANCE, FANCG, FANCI, FANCL, FANCM, FAR1, FARP1,
FARP2, FARS2, FARSA, FAS, FASN, FASTKD2, FASTKD5, FAT2, FBL, FBLIM1, FBN1, FBN2, FBRS, FBXL12, FBXL14, FBXL17, FBXL18, FBXL19, FBXL2, FBXL20, FBXL22, FBXL5, FBXL6, FBXL9P, FBXO10,
FBXO11, FBXO15, FBXO16, FBXO17, FBXO2, FBXO22, FBXO25, FBXO28, FBXO3, FBXO30, FBXO31, FBXO33, FBXO34, FBXO38, FBXO4, FBXO43, FBXO45, FBXO48, FBXO5, FBXO6, FBXO8, FBXO9, FBXW11, FBXW2, FBXW4,
FBXW7, FBXW8, FBXW9, FCAMR, FCER2, FCF1, FCGR2A, FCGRT, FCHO1, FCHO2, FCHSD2, FCMR, FCRL2, FCRL4, FCRL5, FCRLA, FCRLB, FCSK, FDPS, FDX1, FDX2, FDXACB1, FEM1A, FEM1B, FEN1,
FER, FERMT2, FERMT3, FERRY3, FES, FEZ1, FEZ2, FFAR3, FGD5, FGD6, FGF11, FGF18, FGF7, FGF8, FGF9, FGFBP2, FGGY, FGR, FH, FHAD1, FHIP1A, FHIP2A, FHIT, FIBP, FILIP1,
FILIP1L, FIP1L1, FIRRM, FIS1, FKBP10, FKBP11, FKBP14, FKBP15, FKBP1A, FKBP2, FKBP3, FKBP7, FKRP, FLACC1, FLCN, FLI1, FLNA, FLNB, FLOT1, FLRT3, FLT3LG, FLVCR2, FLYWCH1, FMC1, FMNL1,
FMNL3, FMO4, FMO5, FN1, FNBP1, FNDC3B, FNDC5, FNDC8, FNIP1, FNTB, FOS, FOSB, FOSL1, FOSL2, FOXA3, FOXF1, FOXJ3, FOXK2, FOXM1, FOXN2, FOXN3, FOXO3, FOXO4, FOXP1, FOXP4,
FOXRED1, FPGS, FPGT, FRA10AC1, FRAS1, FRAT1, FRAT2, FRG1, FRMD4A, FRMD4B, FRMD6, FRMD8, FRRS1, FRS3, FRYL, FSBP, FSCN1, FSD1L, FSD2, FSIP2, FST, FSTL3, FTCD, FTCDNL1, FTH1,
FTL, FUBP1, FUBP3, FUCA1, FUCA2, FUS, FUT3, FUT4, FUT7, FUT8, FUZ, FXN, FXR1, FXYD2, FXYD5, FXYD6, FXYD7, FYN, FYTTD1, FZD1, FZD4, FZD5, FZR1, G0S2, G3BP1,
G3BP2, G6PC3, G6PD, GAA, GAB1, GABARAP, GABARAPL1, GABARAPL2, GABBR1, GABPA, GABPB1, GABPB2, GABRA1, GADD45B, GAK, GALC, GALE, GALK2, GALM, GALNS, GALNT10, GALNT11, GALNT12, GALNT2, GALNT3,
GALNT4, GALNT5, GALNT6, GALNT7, GALT, GAN, GANC, GAPDH, GAPVD1, GAR1, GAREM2, GARIN3, GARIN5A, GARNL3, GARRE1, GARS1, GAS2, GAS7, GATA3, GATAD1, GATAD2A, GATAD2B, GATB, GATC, GATM,
GBA1, GBF1, GBP1, GBP2, GBP4, GBP6, GCC1, GCDH, GCH1, GCHFR, GCLC, GCLM, GCN1, GCNT1, GCSAM, GDA, GDE1, GDF15, GDF5, GDF6, GDF9, GDI2, GDPD1, GDPD5, GDPGP1,
GEM, GEMIN4, GEMIN5, GEMIN6, GEMIN7, GEMIN8, GEN1, GET3, GET4, GFER, GFI1, GFI1B, GFM1, GFM2, GFOD2, GFPT1, GGA1, GGA3, GGACT, GGCT, GGH, GGNBP2, GGPS1, GGT7, GH1,
GH2, GHDC, GHITM, GHRHR, GHRL, GID4, GID8, GIGYF1, GIMAP1, GIMAP1-GIMAP5, GIN1, GINM1, GINS1, GINS4, GIPC1, GIPC2, GIPR, GK5, GKAP1, GLA, GLB1, GLCCI1, GLDC, GLI1, GLIPR1,
GLIPR1L1, GLIPR1L2, GLIPR2, GLIS3, GLO1, GLOD4, GLRA1, GLRA2, GLRX3, GLRX5, GLS, GLT8D1, GLT8D2, GLTP, GLUD1, GLUL, GLYR1, GM2A, GMCL1, GMDS, GMEB2, GML, GMNC, GNA12, GNA13,
GNAI2, GNAI3, GNAL, GNAS, GNAT1, GNAT2, GNAZ, GNB1, GNB2, GNB4, GNE, GNG10, GNG5, GNG7, GNGT2, GNL1, GNL2, GNL3, GNPDA1, GNPTAB, GNPTG, GNRH1, GOLGA3, GOLGA8A, GOLGA8B,
GOLGA8M, GOLM2, GOLPH3, GOLT1A, GOLT1B, GON4L, GORAB, GORASP1, GORASP2, GOSR1, GOSR2, GOT1, GOT2, GP1BA, GPA33, GPALPP1, GPAM, GPATCH2, GPATCH2L, GPATCH3, GPATCH4, GPBAR1, GPBP1, GPBP1L1, GPC2,
GPCPD1, GPD2, GPER1, GPHRA, GPI, GPN1, GPN3, GPNMB, GPR107, GPR108, GPR132, GPR137, GPR137B, GPR141, GPR146, GPR15, GPR157, GPR15LG, GPR160, GPR162, GPR171, GPR174, GPR18, GPR183, GPR19
